Eccrine Spiradenoma
Homo sapiens, Harmonizome dataset DisGeNET Gene-Disease Associations

Link: https://www.disgenet.org/browser/0/1/0/C0334347
Set type: disease
Association: gene-disease associations curated from genetic association studies
Measurement: genetic association by data aggregation from genome-wide association and other genetic association studies

Genes (20):
- ALPK1 (alpha kinase 1)
- ANO1 (anoctamin 1)
- CKAP4 (cytoskeleton associated protein 4)
- CYLD (CYLD lysine 63 deubiquitinase)
- DKK2 (dickkopf Wnt signaling pathway inhibitor 2)
- GREM1 (gremlin 1, DAN family BMP antagonist)
- HOXB13 (homeobox B13)
- KIT (KIT proto-oncogene, receptor tyrosine kinase)
- KRT14 (keratin 14)
- LGR6 (leucine rich repeat containing G protein-coupled receptor 6)
- LYZ (lysozyme)
- MYB (MYB proto-oncogene, transcription factor)
- RPE65 (retinoid isomerohydrolase RPE65)
- S100A1 (S100 calcium binding protein A1)
- S100B (S100 calcium binding protein B)
- SOX10 (SRY-box transcription factor 10)
- TGFB2 (transforming growth factor beta 2)
- TP53 (tumor protein p53)
- TP63 (tumor protein p63)
- UVRAG (UV radiation resistance associated)
